Organism: Mus musculus
Source: Alliance of Genome Resources curated wild-type expression
Aspect: anatomical structure

Genes expressed here (1):
- Eif2b1 (eukaryotic translation initiation factor 2B, subunit alpha): (TS23, RNA in situ) PMID:21267068

Structure: T4 nucleus pulposus
Identifier: EMAPA:19500
Parent terms: is a nucleus pulposus; part of T4 intervertebral disc
